Organism: Homo sapiens
Source: Harmonizome
Gene-disease associations sourced from curated repositories, GWAS catalogues, animal models and the scientific literature

SMUG1 (Sclerosing Encapsulating Peritonitis)
PDLIM7, TP53 (B-Immunoblastic Lymphoma (Kiel Classification))
ISL1, TALDO1, TP63 (Abnormality Of The Clitoris; An abnormality of the clitoris. (Human Phenotype Ontology, HP_0000056))
CALML3, COTL1, CSRP3 (Posterior Crossbite)
ADAMTS10, FBN1, FLNA, RAI1 (Broad Phalanges Of The Hand; Increased width of the phalanges of the hand. (Human Phenotype Ontology, HP_0009768))
GLB1 (Shortened Trunk)
MYH9 (Fechtner Syndrome (Disorder))
PLG, TLR2 (Invasive Group A Beta-Hemolytic Streptococcal Disease)
TAC3, TACR3 (Idiopathic Precocious Puberty)
CWC27 (Metaphyseal Chondrodysplasia With Retinitis Pigmentosa)
SOX9 (Campomelic Dysplasia With Autosomal Sex Reversal)
GZMB, IFNG (Necrolysis Epidermal)
PLA2G4A (Phospholipase A2 Deficiency)
APC, AR, ATM, C11orf65, CTNNB1, GNAS (Osteoma; Osteomas are bony growths found most commonly on the skull and mandible; however, they may occur in any bone of the body. Osteomas do not usually cause clinical problems and do not become malignant. (Human Phenotype Ontology, HP_0100246))
KIF16B, KIF21A (Marcus Gunn Phenomenon)
CALML3, COTL1, CSRP3, DDAH1 (Maternal Sepsis)
CSF2, IL2RG, LAMC2 (Recurrent Bacterial Meningitis; An increased susceptibility to bacterial meningitis as manifested by a medical history of recurrent episodes of bacterial meningitis. (Human Phenotype Ontology, HP_0007274))
AIP, IRAK1BP1, MECP2, PHIP, USP8 (Abnormal Fear/Anxiety-Related Behavior; An abnormality of fear/anxiety-related behavior, which may relate to either abnormally reduced fear/anxiety-related response or increased fear/anxiety-related response. (Human Phenotype Ontology, HP_0100852))
ABCG5, ABCG8 (Macrothrombocytopenia-Stomatocytosis, Mediterranean)
CDH11 (Branchio-Skeleto-Genital Syndrome)
FMR1 (Fragile X Chromosome)
CFH, GLRX (Meningococcal Bacteraemia)
ANXA3, MTHFR (Equinus Deformity)
CDC73, GNAS (Ossifying Fibroma Of The Jaw)
SERPINA7, TG, TTR (Thyroxine-Binding Globulin Deficiency)
DKK1, HEY2, TLR2, TLR4 (Asymptomatic Periapical Periodontitis)
DNAJB1, PRKACA (Metastatic Fibrolamellar Carcinoma)
AQP1, IFT122, UBIAD1 (Edema; An abnormal accumulation of fluid beneath the skin, or in one or more cavities of the body. (Human Phenotype Ontology, HP_0000969))
MT-CO1, SMN1, SMN2 (Ovarian Fetiform Teratoma)
TCN1 (Transcobalamin I Deficiency)

Collection: DisGeNET Gene-Disease Associations
